GO term: proteolysis
Species: Dictyostelium discoideum
Database: Gene Ontology annotations
Description: The hydrolysis of proteins into smaller polypeptides and/or amino acids by cleavage of their peptide bonds.
Identifier: GO:0006508
Synonyms: peptidolysis
Parent terms: is a protein metabolic process
Child terms with annotated genes: protein processing (27); membrane protein proteolysis (5)
Aspect: biological process
Evidence codes: IBA biological aspect of ancestor; IC inferred by curator; IEA electronic annotation; IGC genomic context; ISS sequence or structural similarity

Genes annotated directly (6):
- atg4-1 (autophagy protein 4): acts upstream of or within, ISS
- atg4-2 (autophagy protein 4): acts upstream of or within, ISS
- psaA (puromycin-sensitive aminopeptidase-like protein): involved in, IC; IEA; IBA
- psmC5 (26S protease regulatory subunit 8): acts upstream of or within, ISS
- tagA (ABC transporter B family protein): acts upstream of or within, IGC PMID:12456012 | involved in, IEA
- tpp1 (peptidase S8 and S53 domain-containing protein): acts upstream of or within, ISS | involved in, IEA; IBA

Genes annotated directly: involved in, IEA (113):
DDB_G0286055, DDB_G0290409, DDB_G0288631, DDB_G0281079, mbtps2, DDB_G0274511, cprC, DDB_G0272742, DDB_G0282305, DDB_G0282991, DDB_G0279931, DDB_G0278299, DDB_G0293164, ctsZ, metap2, DDB_G0290325, DDB_G0269350, DDB_G0292362, senp8, DDB_G0292290, DDB_G0267742, DDB_G0270252, map1d, cplA, DDB_G0283049,
zmpste24, DDB_G0294236, DDB_G0290139, DDB_G0289231, rcaA, DDB_G0274663, DDB_G0288363, DDB_G0292476, DDB_G0281843, psmD8-2, DDB_G0277283, DDB_G0280187, tagB, metap1, DDB_G0291191, psmD8-1, DDB_G0293014, tagC, DDB_G0279217, lkhA, DDB_G0270268, DDB_G0282095, DDB_G0292462, tagD, DDB_G0288221,
cprD, DDB_G0269282, gmsA, DDB_G0293508, apeh, cfaD, mbtps1, sigB, DDB_G0284249, DDB_G0291912, DDB_G0280125, DDB_G0277307, DDB_G0287455, cprG, DDB_G0276111, DDB_G0277689, DDB_G0295743, DDB_G0286165, DDB_G0272298, DDB_G0267362, DDB_G0281077, DDB_G0289749, DDB_G0275693, DDB_G0278333, mppB,
DDB_G0267356, DDB_G0289335, DDB_G0294635, dpoA, DDB_G0270722, DDB_G0281535, DDB_G0294164, DDB_G0271456, DDB_G0268856, DDB_G0280105, DDB_G0283989, pscA, DDB_G0288963, pigK, pcp, cprF, cprB, DDB_G0278401, DDB_G0277581, DDB_G0288563, DDB_G0279453, ctsB, DDB_G0269018, cprA, DDB_G0268270,
DDB_G0286533, DDB_G0278063, DDB_G0274385, DDB_G0292866, DDB_G0267366, DDB_G0281081, DDB_G0270954, DDB_G0289557, DDB_G0276009, DDB_G0294228, cprE, DDB_G0287013, DDB_G0267306

Genes annotated directly: involved in, IEA; IBA (15):
DDB_G0273419, DDB_G0287357, DDB_G0287851, ddi1, DDB_G0273539, V4-7, DDB_G0283033, ctsD, DDB_G0293388, lap, dnpep, DDB_G0267492, DDB_G0281415, DDB_G0290333, psaB

Genes annotated directly: involved in, IBA (5):
DDB_G0294597, DDB_G0285823, pepD, DDB_G0279291, xpnpep3

Genes annotated directly: acts upstream of or within, ISS | involved in, IEA (4):
dpp3-1, pitrm1, dpp3-2, DDB_G0295849

Further genes annotated to more specific terms (19):
acbA, aph1, capB, DDB_G0270738, DDB_G0279049, DDB_G0279183, DDB_G0282337, DDB_G0283753, DDB_G0292186, DDB_G0292430, DDB_G0292570, DDB_G0292836, DDB_G0293934, dymA, ncstn, psenA, psenB, rcdK, rpc2
